Organism: Homo sapiens
Source: Harmonizome dataset GO Molecular Function Annotations 2025
Set type: molecular function
Association: gene-molecular function associations from curated gene annotations
Measurement: association by literature curation

Genes (18):
ACVR2A HJV BMPR2 BMPR1A BMPR1B TGFBR3L ACVRL1 TGFBR1 SOSTDC1 ACVR1 ACVR1B AMHR2 TGFBR3 ACVR1C LTBP1 TGFBR2 LTBP4 ACVR2B

Gene set: transmembrane receptor protein serine/threonine kinase activity
Combining with a signal and transmitting the signal from one side of the membrane to the other to initiate a change in cell activity by catalysis of the reaction: ATP protein serine = ADP + protein serine phosphate, and ATP + protein threonine = ADP + protein threonine phosphate. (Gene Ontology, GO_0004675)
Link: http://amigo.geneontology.org/amigo/term/GO:0004675
